# mediator complex binding

Organism: Homo sapiens
Source: miEAA, miRPathDB GO Molecular function mature

microRNAs (1):
hsa-let-7c-3p
